AKAP8 (A-kinase anchoring protein 8)
Homo sapiens, ChEA3 tissue library, lymphatic

Content: genes co-expressed with the factor in samples of this tissue

Co-expressed genes (300):
RNF220, DDX51, CLASRP, ZNF76, SAFB2, DHX38, RASGRP2, CNOT3, ZNF251, ACTR5, CCDC154, ZNF202, ANKZF1, PARP6, PRPF3, PAN2, STAT6, DCAF15, ZNF653, IRF3, INO80E, GRIPAP1, ARHGEF1, LDB1, PDCD7,
TJAP1, CCDC61, SAFB, ACIN1, ATP13A1, FNBP4, XAB2, POLM, FCHSD1, RASAL3, INO80B, CMTR1, ZCWPW1, CPSF4, CCDC9, TLE5, IKBKB, PTOV1, KRABD3, SRRT, DAZAP1, PTPN23, TAFAZZIN, ILKAP, SMYD5,
MAP3K14, MAPK8IP3, DMAP1, STX4, PPP6R1, MAP3K10, ZNF513, GIGYF1, SECISBP2, CDK11A, GMEB2, SNAPC4, MTMR14, STIMATE-MUSTN1, DERL3, KAT8, SLC2A11, CCDC88B, ZNF777, SH3GL1P3, SNRNP70, CHERP, CARMIL2, ZBTB17, ZBTB14,
PABPN1, HNRNPDL, ZNF707, CCDC69, ZNF783, KMT2B, POU6F1, LRSAM1, MBD2, OVGP1, PRPF39, IFT27, IL11RA, ZNF700, LOC102724594, PPP1R12C, PRKD2, FCMR, LRRC56, PLEKHG2, BRD9, ZNF692, FBRSL1, LZTR1, MARCHF9,
MLLT6, CLK3, HPS4, DDX23, ULK3, GOLGA2P5, IFFO1, PPAN, SFSWAP, MAP4K2, ARHGAP25, HHAT, TMEM255A, TUBGCP6, PLCG1, CARD11, JADE2, KRI1, NCOA5, ANKRD13A, ZMIZ2, TFEB, FHIP2B, TRA2A, INPPL1,
MSL3, PPP1R3F, TCF3, ZSCAN29, CLK2, RUFY1, POU2F2, CARMIL3, CDK5RAP1, CSNK1G2, MYO18A, ACAP1, TYSND1, PLXNA3, ATP2A3, ARHGAP44, GGA3, VAMP4, AKAP8L, OR52N4, NFKB2, RAPGEF1, ANXA11, DNAJC4, PPP6R2,
TRMT2B, CPSF7, MAP4K1, CAPRIN2, RBM6, SGSM3, ARRDC2, TTC13, ACP5, MEN1, PDE6B, RPUSD4, AHSA2P, DHX37, SIDT1, ZNF517, TMEM86B, USP48, ASXL1, SYMPK, MACO1, BAP1, PITPNM1, RPL28, ILF3,
ZNF274, LRCH4, CYTH1, RUBCNL, TFAP4, MIOS, FBRS, NCF1B, FUS, RANBP3, RNF31, TUT1, CRTC2, CELF1, LPCAT4, CDC16, MARF1, CD37, LMTK3, CD19, ERCC5, ZNF34, ZC3H12D, EEIG1, CCDC78,
PAF1, SCNN1D, EIF2D, IFNLR1, RUSF1, CASC3, RXRB, SBF1, KCNH8, PRDM8, PHF12, RBBP6, RABEP2, EVL, AUP1, UBTF, CPT1B, DENND4B, RINL, KLHDC4, AKAP17A, PPP1R16B, PTCD3, RSRC2, VAV1,
DNM2, NGLY1, PARVG, CHKB-CPT1B, CCDC136, INTS8, AIMP1, CD22, HDAC10, KLHL17, RBM17, LUC7L, SIPA1, MAPKAPK2, FUBP3, CD79B, ANO9, PPP1R21, NAP1L1, VASP, FBXO41, CIZ1, U2AF2, RAB11FIP4, RPS16,
RP4-816N1.8, PPIL2, FMNL1, PKIG, SUGP1, TLR10, ZBTB48, TNK2, PPP3CB, ENO3, CDAN1, LYG1, HERPUD2, TBC1D9B, ZNF384, BLK, LRRC23, SYTL1, ZNF696, HEMK1, PYCR2, LEMD2, CERS4, SLC35D2, ZNF266,
THOC1, TRIM74, ZNF182, GDPD3, TRIM11, PPP1R3E, E2F5, DNHD1, BANK1, TRAV8-2, CTD-2369P2.10, EML3, RALGDS, HAGHL, KCNAB3, PRMT1, SH3GLB2, CC2D1A, ARHGAP45, WNT10A, CBX7, ZRSR2, ZNF276, PTPRO, ST6GAL1
